# ADP-ribosylglutamate hydrolase activity (GO:0140293)

Organism: Homo sapiens
Source: miEAA, GO Annotations indirect mature

microRNAs (31):
hsa-miR-618, hsa-miR-486-3p, hsa-miR-4667-3p, hsa-miR-129-5p, hsa-miR-4252, hsa-miR-486-5p, hsa-miR-1238-3p, hsa-miR-24-3p, hsa-miR-6791-5p, hsa-miR-670-3p, hsa-miR-3674, hsa-miR-4732-5p, hsa-miR-6808-3p, hsa-miR-4524a-3p, hsa-miR-1182, hsa-miR-1915-5p, hsa-miR-7973, hsa-miR-502-5p, hsa-miR-4786-3p, hsa-miR-6852-5p, hsa-miR-1-3p, hsa-miR-660-3p, hsa-miR-4469, hsa-miR-4725-5p, hsa-miR-153-5p,
hsa-miR-6832-5p, hsa-miR-6841-3p, hsa-miR-1470, hsa-miR-4292, hsa-miR-4524b-3p, hsa-miR-504-5p
